# HP_VENTRICULAR_HYPERTROPHY

Organism: Homo sapiens
Source: MSigDB 2026.2.Hs, Human Phenotype Ontology

Ventricular hypertrophy. Enlargement of the cardiac ventricular muscle tissue with increase in the width of the wall of the ventricle and loss of elasticity. Ventricular hypertrophy is clinically differentiated into left and right ventricular hypertrophy. [https://orcid.org/0000-0002-0736-9199]

Members (185):
SLC25A4, LZTR1, HADHA, IPO8, GYS1, SLC25A24, MT-CO2, RAP1B, TPK1, MYH7, COQ9, SDHA, SMAD3, VIPAS39, LDB3, FKRP, RYR1, CCDC28B, VPS33B, POLG, ADAM17, FZR1, GYG1, FBXL4, SGCG,
CYP11B1, MT-TF, KCNJ5, ENPP1, SLC25A20, MYH6, ATP6V1E1, SELENON, FBXO22, SDHAF1, GAA, MT-TQ, RIT1, ZMPSTE24, SPEG, SCO1, TTR, ZNF687, PIGA, NEK8, ARSK, BMPR2, MT-TL2, TCAP, MT-CYB,
INSR, POMT1, MT-TH, GTPBP3, BIN1, MT-TL1, NONO, BBS1, MEN1, MYL2, MT-TV, KMT2D, GPR101, SDHB, DMD, C1QBP, PLN, CILK1, LOX, NOTCH1, NPHP3, NPPA, PLXND1, GBA1, NAXD,
SOX17, COLQ, DBR1, GLRX5, CYP11B2, DYSF, ABCC9, STAMBP, DTNA, PIGN, HSD11B2, COX6B1, SGSM3, GPC3, FOXF1, TLL1, SGCD, PRKAG2, ACTN2, TNNI3, RRM2B, NDUFA11, SFTPB, TALDO1, SLC25A12,
MT-ND5, GNPTAB, MT-CO1, SMAD2, CACNA1D, ATP6AP2, ABCC6, JKAMP, LMNA, CAPNS1, EPG5, COX7B, ZNF462, TTN, MYPN, MYOZ2, TRIM63, PSEN1, DEPDC5, MT-TS2, LTBP4, TNNT2, GLA, ARL6, KDM6A,
FLNC, NKX2-5, POMT2, FHL1, MT-TS1, MT-ND6, MT-TC, SDHD, COX16, WAC, RNU7-1, NSMCE2, DNM1L, MT-CO3, MT-ND1, B3GAT3, MTX2, CPT2, POLR1A, MOGS, SLC2A10, LRPPRC, COL1A2, NEXN, COQ7,
ALG12, BAG3, COL13A1, COG1, MT-TK, TWNK, TRMT10C, SCN5A, PTBP1, MYBPC3, COX18, MT-TW, AGL, SCO2, MYRF, TNNC1, CHST3, POLG2, PSEN2, HCN4, WDR35, ALPK3, RPL5, MYL3, JPH2,
NDUFS2, DEF6, ACTC1, HADHB, AIP, SVIL, NOD2, ESPN, ABCA1, LAMB2

Exact source: HP:0001714
